Organism: Mus musculus
Source: Gene Ontology annotations
Aspect: biological process
Evidence codes: ISO sequence orthology

Genes annotated directly (1):
- Tgm2 (transglutaminase 2, C polypeptide): involved in, ISO

GO term: protein deamination
The removal of an amino group from a protein amino acid.
Identifier: GO:0018277
Synonyms: protein amino acid deamination
Parent terms: is a protein modification process
